# regulation of cell adhesion (GO:0030155)

Organism: Rattus norvegicus
Source: miEAA, GO Annotations indirect mature

microRNAs (2):
rno-miR-133a-5p, rno-miR-101a-3p
